Organism: Homo sapiens
Source: DrugCentral

Targets (19):
- CHRM1 (cholinergic receptor muscarinic 1): pKi 7; gpcr
- CHRM2 (cholinergic receptor muscarinic 2): pKi 6.921; gpcr
- CHRM3 (cholinergic receptor muscarinic 3): pKi 6.64; gpcr
- CHRM4 (cholinergic receptor muscarinic 4): pKi 6.951; gpcr
- CHRM5 (cholinergic receptor muscarinic 5): pKi 6.585; gpcr
- CYP2D6 (cytochrome P450 family 2 subfamily D member 6 (gene/pseudogene)): pKi 4.932; enzyme
- HRH1 (histamine receptor H1): antagonist; mechanism of action; pKi 7.81; gpcr
- HRH4 (histamine receptor H4): pKi 4.37; gpcr
- HTR2A (5-hydroxytryptamine receptor 2A): pKi 6.432; gpcr
- HTR2B (5-hydroxytryptamine receptor 2B): pKi 6.148; gpcr
- HTR2C (5-hydroxytryptamine receptor 2C): pKi 6.29; gpcr
- KCNH2 (potassium voltage-gated channel subfamily H member 2): pIC50 5.59; ion channel
- SCN1A (sodium voltage-gated channel alpha subunit 1): pIC50 5.22; ion channel
- SCN2A (sodium voltage-gated channel alpha subunit 2): pIC50 5.22; ion channel
- SCN3A (sodium voltage-gated channel alpha subunit 3): pIC50 5.22; ion channel
- SLC22A2 (solute carrier family 22 member 2): pIC50 4.678; transporter
- SLC6A2 (solute carrier family 6 member 2): pKd 6.018; transporter
- SLC6A3 (solute carrier family 6 member 3): pKd 5.658; transporter
- SLC6A4 (solute carrier family 6 member 4): pKd 5.42; transporter

Compound: diphenhydramine
